# THRB

Organism: Homo sapiens
Source: Enrichr library Enrichr Submissions TF-Gene Coocurrence
Set type: genes that most often occur with a transcription factor in gene lists submitted by users
Resource: http://amp.pharm.mssm.edu/Enrichr

Genes (299):
FGFR1, GPI, BCL6, CDH2, SPOCK1, SERPINE1, ESR1, PDK4, SEMA6D, TINAGL1, CADM1, SOX6, EGFR, AR, EPHA4, CLU, SEMA5A, HOOK2, PRNP, DTNA, TNS3, GUCY1A1, SPP1, PMP22, NBEA,
CITED2, EGLN3, CDH13, NRXN1, IGF1R, IRS1, MEF2C, CDK6, PARM1, NRCAM, DUSP6, FGFR2, PTP4A3, ABAT, ALDH1A1, LGALS12, SORBS2, NTRK2, CDK14, LMO7, EDIL3, DDAH1, TGFB2, DDR2, TCF4,
AURKB, AHR, CCND1, MME, EDNRB, DPYSL2, CHRM3, EGR1, ZBTB16, CD36, PKN1, SFRP1, PRG2, MAFB, PCDH9, GJA1, TXNIP, NR2F2, BDNF, FLRT2, ROBO1, ADCY1, ANK3, DLGAP1, PDPK1,
KLF12, GPC6, VSIG2, EPAS1, MET, ITPR1, INPP4B, KCNJ2, SLC4A4, SLC8A1, TIMP3, ZFHX3, HHAT, FOXO3, ROBO2, CHD6, KALRN, ATXN1, CRIM1, PCDHB16, TRPS1, PLCB4, MEIS1, KCNMA1, SERPINB8,
GHR, NFIA, PDZD2, ABLIM1, LIFR, ARID5B, PPARG, LIMCH1, LTBP1, RORA, THBS1, SLIT3, PDZRN3, STXBP6, FOXP1, JUN, FOSL2, DEPTOR, CHEK2, PRKCB, PTPRM, CCN1, MAGI1, IRS2, HIVEP2,
SHANK2, IGF1, PIK3R1, PTGS2, ATP8A1, LPL, TRIM2, CCND2, EFNB2, SEMA6A, VEGFA, NPR3, FN1, NR4A2, VCAN, ARHGAP26, ABCA1, RAB27B, SOX4, NCOA3, EGR2, DLG2, PRKCSH, SGK1, TRAF3,
SOX5, FADS1, MAPK10, GNAI1, COBL, PRICKLE2, NRP1, BACH2, BCL2, IGFBP5, CACNA1C, MYC, MATN2, PRKAA2, SLIT2, CELSR1, NR3C1, SLC1A3, PXDN, THSD4, LPAR1, TGFBR2, PTPRD, EBF1, PRKCA,
DCLK1, MITF, ETS1, TOX, TCF7L2, CD44, NIBAN1, RUNX1T1, MYLK, ENPP2, PLPP3, CACNA1A, FGF1, SMARCA2, CXCL10, CAV1, PDE4D, COL12A1, ALCAM, ANGPT1, NRXN3, MECOM, ADGRL3, DPP4, CELF2,
ANK1, SMAD3, SYT1, KIAA1217, PBX1, SLC7A11, RCAN2, FMO4, PLXDC2, MGLL, BHLHE40, RUNX1, SORL1, MAGI2, KITLG, ADGRL2, NR3C2, JAG1, PCDH7, EGR3, NRP2, SGK3, DST, MRTFA, RARB,
ANK2, CACNA2D1, MAF, KLF9, TGFBR3, PLXNA2, NEDD4L, PPARGC1A, ZBTB20, FBXO32, TNS1, MEIS2, KLF4, PRKCE, DUSP1, RUNX2, HOOK1, FRY, TMTC1, TNIK, FOXO1, PPARA, CCN2, CTDSP2, LRIG1,
DUSP4, SATB1, SNTB1, SELENOP, IQGAP2, KIT, HPGD, ERBB4, DMD, HLF, ELMO1, ID4, PLCB1, EFNA5, PRKG1, NAV2, CXCL12, ATF3, VDR, HDAC9, NDRG1, FOS, SEMA3C, PLK2, MLF2,
FZD9, VAV3, DAPK1, PDGFRA, ETS2, AFF3, UTRN, ARHGAP42, POLR2D, SYNE1, DLC1, NFIB, SOX9, CDKN1A, ESRRG, NR4A1, PSD3, IGFBP3, CYP1B1, CAMK2N1, PIGU, CADPS2, ATP1B1, NEGR1
